Organism: Homo sapiens
Source: ChEA3 tissue library, lymphatic
Content: genes co-expressed with the factor in samples of this tissue

Co-expressed genes (300):
TFAP2B, OR7C1, SGO1P1, RP11-321E2.8, POU4F2, RP11-321E2.9, RP11-321E2.7, REXO1L6P, ATOH1, FAM166AP2, VN1R69P, YPEL5P3, RP11-272P10.3, LUZP4, CUL4AP1, AKIRIN1P1, UNCX, C2orf69P3, RP11-447H19.2, AL356806.3, SAGE2P, SOD2P1, RP11-551G24.3, CRIPTOP2, GRXCR1,
AC136352.2, AC004022.8, KCNJ18, DYNLL1P1, UBE2V1P11, CTC-575C13.4, NEUROD4, AK4P6, MTND5P8, AL357140.1, MTND1P35, RP3-481A17.1, OR4C13, RP11-25J3.2, CCER2, ZNF859P, RP11-311D14.1, SOX1, SALL3, ADAM24P, OR4D9, C18orf63, HMGB1P46, RP1-203P18.1, AC092568.1,
AC104131.1, OSBPL9P2, XPOTP1, MTCO1P21, RP11-713C19.2, RP11-568G20.2, KCTD9P3, RP5-837M10.1, RPL18AP15, RP11-552O4.2, AP000361.2, RP1-136J15.5, SKA2P1, PAICSP4, VTI1BP4, SHC1P1, USH2A, CBLL2, GAPDHP24, EZH2P1, RP11-65E22.2, CEACAMP11, CICP9, ZNF479, KCND2,
IRX2, RP11-560B16.5, CLK2P1, RP11-249L21.4, AC009948.7, BCRP7, RAC1P4, RPS3AP39, ZNF536, FAM90A17, CDK5R2, PTTG3P, SEZ6L, BARHL1, RP6-159A1.2, SHISAL2B, CTC-441N14.4, RP11-234A1.1, SLC31A1P1, RP11-656G20.1, ELOA3BP, POU1F1, CELF3, RP11-666O2.4, SNRPD2P1,
KRT18P20, MTND3P22, SPMAP2, KCNMB3P1, HNRNPH1P3, ACTL6B, SLITRK1, RP4-792G4.3, DNAJB3P, PSAPL1, HEPACAM2, THAP12P1, LRTM2, AC016734.2, BRAFP1, DUX4L32, RBFOX1, ZMAT4, NACA2, RP11-697H10.1, SPATA46, RP11-20I20.1, RP11-301G23.1, MTCO3P43, TMEM25,
SINHCAFP2, PCDH8, RP11-211A18.2, CHCHD2P6, YWHAEP5, ASIC4, RP1-4G17.5, RP4-614C10.1, ESRRG, RP13-638C3.6, PRDX1P1, MSI1, ADAM11, RP13-492C18.2, AC005477.1, FDPSP2, RP11-160C18.2, PCDHB18P, PKIB, TCP10L3, POLR3DP1, ISL1, TPI1P1, PANX3, SSX9P,
RPS3AP34, EIF4BP2, HNRNPCP6, CD164L2, TTLL8, ELAVL3, CEACAMP10, USH1G, ZIM2, RP1-99E18.2, KLHL10, HMGB1P11, CHST9, INSM1, SYT8, BCO1, RP1-179P9.3, SLC13A1, PCNPP5, KRT36, BEST2, AQP10, SEMA3E, PBOV1, RP11-475E11.9,
PSG6, RP11-240E2.2, SLC47A2, YWHAZP4, CNPY1, CYCSP48, SLC8A2, RP11-101E3.5, PCLO, FCN2, RCOR2, AHCYP4, CYP2D8P, LDHAL6FP, LMOD2, PHB1P5, TMEM253, RPL7P11, IGFBPL1, CRHR2, SPHAR, RPS2P48, RP11-404F10.6, TAC3, MC2R,
MTATP6P26, RP11-529F4.1, NANOGP1, DPY19L2P1, YBX1P1, AC021106.1, ATRNL1, CFAP61, HMGN2P3, NPM1P35, RP11-79L9.2, ELAVL4, ZNF676, DBF4P1, RGS8, POU5F1P4, DPP10, NRXN1, FEM1A, MSH4, GRM8, NOTUM, ATP2B3, PTPRQ, STK32A,
YWHAZP2, SPDYE7P, ATF4P3, CNTNAP5, KCNQ2, NHLH1, ALLC, RRM2P3, SHC3, SERINC4, CHEK2P2, RP11-886H22.1, DPPA4, CCDC187, C12orf56, AC104057.1, RP11-369K16.1, RP11-488L18.1, DLX4, PSG9, KLF2P4, ZPR1P1, SPATA2P1, TMEM215, REPS1,
SRRM3, KCNH6, AC234582.1, MYO15A, RPH3A, ACAN, ADGRA1, ACRV1, TTL, HTR1F, PSG1, RP11-360O19.5, PDIA2, HNRNPA1P15, CCNL1, POU3F2, TUBB8, AC145141.1, NUFIP1P1, KCNH7, PCDHB12, TMEM240, VWC2, CAVIN4, SMIM18,
SSXP10, UNC79, AC000095.9, DACH1, RP11-522B15.6, RP11-110J1.2, RP11-20I23.1, AQP4, ASB11, SPTBN4, CPNE6, TUBAP2, MYT1L, HINT3, TRIM45, PCSK2, TEKT2, COL22A1, ATP1B1P1, H4C12, CLEC18C, MTCO1P22, KCNB2, ADCYAP1, MCOLN3

Transcription factor: RAX (retina and anterior neural fold homeobox)
